Organism: Rattus norvegicus
Source: Gene Ontology annotations
Aspect: molecular function
Evidence codes: IBA biological aspect of ancestor; IEA electronic annotation; ISO sequence orthology

Genes annotated directly (7):
- Sec24c (SEC24 homolog C, COPII component): enables, ISO
- Ston1 (stonin 1): enables, ISO
- Gabarapl1 (GABA type A receptor associated protein like 1): enables, ISO
- Golph3 (golgi phosphoprotein 3): enables, IBA; ISO
- Vps29 (VPS29 retromer complex component): contributes to, IBA
- Gga3 (golgi associated, gamma adaptin ear containing, ARF binding protein 3): enables, IEA; ISO
- Golph3l (golgi phosphoprotein 3-like): enables, IBA; ISO

Further genes annotated to more specific terms (19):
Ap3m2, Ap4m1, Ap1s3, Ap1m1, Ldlrap1, Ap2a2, Ap2m1, Ap1m2, Hip1r, Ap1g1, Ap2b1, Ap3m1, Ap1s2, Ap2a1, Ap2s1, Ston2, Dab2, Ap1s1, Arrb1

GO term: cargo adaptor activity
Binding directly to the structural scaffolding elements of a vesicle coat (such as clathrin or COPII), and bridging the membrane, cargo receptor, and membrane deformation machinery.
Identifier: GO:0140312
Parent terms: is a protein-macromolecule adaptor activity
Child terms with annotated genes: clathrin-cargo adaptor activity (20)
